Organism: Homo sapiens
Source: Harmonizome dataset CTD Gene-Chemical Interactions
Set type: chemical
Association: gene-chemical associations by manual literature curation
Measurement: association by literature curation

Genes (9):
CYP1A2, CYP2B6, CYP2C19, CYP2C9, CYP2D6, CYP3A4, ESR1, ESR2, PGR

Gene set: Diarylheptanoids
A family of plant metabolites with a common 1,7-diphenylheptane structural skeleton, carrying various substituents. They are mainly distributed in the roots, rhizomes and bark of Alpinia, Zingiber, Curcuma and Alnus species. (Chemical Entities of Biological Interest Ontology, CHEBI_78802)
Link: http://ctdbase.org/detail.go?type=chem&acc=D036381
